Relations of Homo sapiens FOXO1 in curated interaction databases, through Pathway Commons

FOXO1 interacts with A1BG (BioGRID) [PMID 36964488]; A2M (BioGRID) [PMID 36964488]; ABCF1 (BioGRID) [PMID 36964488]; ACTN4 (BioGRID) [PMID 36964488]; AHNAK (BioGRID) [PMID 36964488]; AHSG (BioGRID) [PMID 36964488]; AKAP12 (BioGRID) [PMID 36964488]; AKT1 (IntAct/DIP/BioGRID/HPRD) [PMID 10358014, 10358075, 16076959, 18786403, 25241761, 31844113]; ALDOA (BioGRID) [PMID 36964488]; AMY1A (BioGRID) [PMID 36964488]; AMY1B (BioGRID) [PMID 36964488]; AMY1C (BioGRID) [PMID 36964488]; ANXA1 (BioGRID) [PMID 36964488]; APOA1 (BioGRID) [PMID 36964488]; APOA2 (BioGRID) [PMID 36964488]; APOB (BioGRID) [PMID 36964488]; APOE (BioGRID) [PMID 36964488]; AR (IntAct/BioGRID/HPRD) [PMID 12482965, 17202144]; ARF4 (BioGRID) [PMID 36964488]; ARFGAP1 (BioGRID) [PMID 36964488]; ARGLU1 (BioGRID) [PMID 36964488]; ARNT (BioGRID) [PMID 36964488]; ARPC3 (BioGRID) [PMID 36964488]; ARPC4 (BioGRID) [PMID 36964488]; ATAD3C (BioGRID) [PMID 36964488].
FOXO1 interacts with ATF1 (BioGRID) [PMID 36964488]; ATG7 (BioGRID) [PMID 20543840, 22622204, 23640897, 30689742]; ATM (BioGRID) [PMID 27559048]; ATP5F1A (BioGRID) [PMID 36964488]; ATP5F1B (BioGRID) [PMID 36964488]; AZGP1 (BioGRID) [PMID 36964488]; BAG2 (BioGRID) [PMID 36964488]; BAG3 (BioGRID) [PMID 36964488]; BAP1 (BioGRID) [PMID 34591877]; BCL2L11 (BioGRID) [PMID 18408765]; BRD7 (BioGRID) [PMID 36964488]; C11orf58 (BioGRID) [PMID 36964488]; C3 (BioGRID) [PMID 36964488]; C3P1 (BioGRID) [PMID 36964488]; C4A (BioGRID) [PMID 36964488]; C4B (BioGRID) [PMID 36964488]; C4B_2 (BioGRID) [PMID 36964488]; CA6 (BioGRID) [PMID 36964488]; CALM1 (BioGRID) [PMID 36964488]; CALM2 (BioGRID) [PMID 36964488]; CALM3 (BioGRID) [PMID 36964488]; CALML5 (BioGRID) [PMID 36964488]; CAPS (BioGRID) [PMID 36964488]; CAPZA1 (BioGRID) [PMID 36964488]; CAPZB (BioGRID) [PMID 36964488].
FOXO1 interacts with CAV1 (BioGRID) [PMID 36964488]; CCNB1 (IntAct/BioGRID) [PMID 18408765, 25241761]; CCT8 (BioGRID) [PMID 36964488]; CD2AP (BioGRID) [PMID 36964488]; CDC20 (BioGRID) [PMID 33290869]; CDK1 (IntAct/BioGRID) [PMID 18408765]; CDKN1A (BIND/IntAct/BioGRID) [PMID 15084259, 25241761]; CEBPB (BioGRID/HPRD) [PMID 11893744]; CFAP157 (BioGRID) [PMID 36964488]; CFB (BioGRID) [PMID 36964488]; CFH (BioGRID) [PMID 36964488]; CFL1 (BioGRID) [PMID 36964488]; CGAS (BioGRID) [PMID 36964488]; CLINT1 (BioGRID) [PMID 36964488]; COL1A1 (BioGRID) [PMID 24981860]; COL1A2 (BioGRID) [PMID 24981860]; COP1 (BioGRID) [PMID 18815134]; CORO1C (BioGRID) [PMID 36964488]; CREBBP (IntAct/BioGRID/HPRD) [PMID 10973497, 15220471, 16154098, 24419059, 25609649]; CRY1 (BioGRID) [PMID 27412556, 28790135]; CSNK1G1 (HPRD) [PMID 11980723]; CST1 (BioGRID) [PMID 36964488]; CST2 (BioGRID) [PMID 36964488]; CTNNB1 (BIND/HPRD) [PMID 15905404]; CTTN (BioGRID) [PMID 36964488].
FOXO1 interacts with CUX1 (IntAct/BioGRID) [PMID 25609649]; DACH1 (BioGRID) [PMID 28205554]; DANCR (BioGRID) [PMID 29338713, 31894487]; DBN1 (BioGRID) [PMID 36964488]; DBNL (BioGRID) [PMID 36964488]; DDX21 (BioGRID) [PMID 36964488]; DDX46 (BioGRID) [PMID 36964488]; DDX5 (BioGRID) [PMID 36964488]; DHX9 (BioGRID) [PMID 36964488]; DIAPH1 (BioGRID) [PMID 35271311]; DIAPH2 (BioGRID) [PMID 36964488]; DLX5 (IntAct/BioGRID) [PMID 25609649]; DNAJC9 (IntAct/BioGRID) [PMID 25609649]; DSP (BioGRID) [PMID 36964488]; DYRK1A (HPRD) [PMID 11311120]; EBNA1BP2 (BioGRID) [PMID 36964488]; EEF1B2 (BioGRID) [PMID 36964488]; EEF1D (BioGRID) [PMID 36964488]; EHMT2 (BioGRID) [PMID 30535125]; EIF2S1 (BioGRID) [PMID 36964488]; EIF3F (BioGRID) [PMID 36964488]; EIF4A1 (BioGRID) [PMID 36964488]; EIF4H (BioGRID) [PMID 36964488]; ENO1 (BioGRID) [PMID 36964488]; ENO3 (BioGRID) [PMID 36964488].
FOXO1 interacts with EP300 (IntAct/BioGRID) [PMID 11896584, 15890677, 18786403, 24419059, 25609649]; ESR1 (IntAct/BioGRID/HPRD) [PMID 11353774, 11435445, 22266855]; ETS1 (IntAct) [PMID 24419615]; FABP5 (BioGRID) [PMID 36964488]; FAM13B (BioGRID) [PMID 35271311]; FAXDC2 (BioGRID) [PMID 36964488]; FGA (BioGRID) [PMID 36964488]; FGB (BioGRID) [PMID 36964488]; FGG (BioGRID) [PMID 36964488]; FHL2 (BIND/IntAct/BioGRID/HPRD) [PMID 15692560]; FOXG1 (BIND/HPRD) [PMID 15084259]; FOXO4 (IntAct/BioGRID) [PMID 25609649]; FOXO6 (IntAct/BioGRID) [PMID 25609649]; FSHR (BioGRID) [PMID 17030088]; FUS (BioGRID) [PMID 36964488]; G6PC1 (HPRD) [PMID 11672436]; GAS2L1 (BioGRID) [PMID 36964488]; GFAP (BioGRID) [PMID 36964488]; GIGYF2 (BioGRID) [PMID 36964488]; GIT1 (BioGRID) [PMID 29338713, 31894487]; GLTP (BioGRID) [PMID 36964488]; GNAO1 (BioGRID) [PMID 36964488]; GOLGA3 (BioGRID) [PMID 36964488]; GPR179 (BioGRID) [PMID 36964488]; GRK3 (BioGRID) [PMID 36964488].
FOXO1 interacts with GSK3B (IntAct/BioGRID/HPRD) [PMID 11980723, 25241761]; GSPT1 (BioGRID) [PMID 36964488]; H1-0 (BioGRID) [PMID 36964488]; H1-5 (BioGRID) [PMID 36964488]; H4C1 (BioGRID) [PMID 36964488]; H4C11 (BioGRID) [PMID 36964488]; H4C12 (BioGRID) [PMID 36964488]; H4C13 (BioGRID) [PMID 36964488]; H4C14 (BioGRID) [PMID 36964488]; H4C15 (BioGRID) [PMID 36964488]; H4C16 (BioGRID) [PMID 36964488]; H4C2 (BioGRID) [PMID 36964488]; H4C3 (BioGRID) [PMID 36964488]; H4C4 (BioGRID) [PMID 36964488]; H4C5 (BioGRID) [PMID 36964488]; H4C6 (BioGRID) [PMID 36964488]; H4C8 (BioGRID) [PMID 36964488]; H4C9 (BioGRID) [PMID 36964488]; HBA1 (BioGRID) [PMID 36964488]; HBA2 (BioGRID) [PMID 36964488]; HBB (BioGRID) [PMID 24981860, 36964488]; HNF4A (BIND/BioGRID/HPRD) [PMID 12519792, 14988562, 19740748]; HNRNPA1 (BioGRID) [PMID 36964488]; HNRNPA2B1 (BioGRID) [PMID 36964488]; HNRNPA3 (BioGRID) [PMID 36964488].
FOXO1 interacts with HNRNPAB (BioGRID) [PMID 36964488]; HNRNPD (BioGRID) [PMID 36964488]; HNRNPF (BioGRID) [PMID 36964488]; HNRNPH1 (BioGRID) [PMID 36964488]; HNRNPH3 (BioGRID) [PMID 36964488]; HNRNPK (BioGRID) [PMID 36964488]; HOXA10 (HPRD) [PMID 12493691]; HOXA11 (BioGRID) [PMID 19727442]; HOXA5 (BioGRID/HPRD) [PMID 12163409]; HOXC13 (IntAct) [PMID 25609649]; HOXD13 (BioGRID) [PMID 25609649]; HP (BioGRID) [PMID 36964488]; HP1BP3 (BioGRID) [PMID 36964488]; HPR (BioGRID) [PMID 36964488]; HSPA5 (BioGRID) [PMID 36964488]; HSPA8 (BioGRID) [PMID 36964488]; HSPA9 (BioGRID) [PMID 36964488]; ID1 (BioGRID) [PMID 33492759]; IGBP1 (BioGRID) [PMID 36964488]; IGHM (BioGRID) [PMID 36964488]; IGLC1 (BioGRID) [PMID 24981860]; IPO7 (BioGRID) [PMID 36964488]; IRF3 (BioGRID) [PMID 23532851, 33187908]; ITIH2 (BioGRID) [PMID 36964488]; JCHAIN (BioGRID) [PMID 36964488].
FOXO1 interacts with JUP (BioGRID) [PMID 36964488]; KHSRP (BioGRID) [PMID 36964488]; KLF2 (IntAct) [PMID 18713968]; KLRC2 (BioGRID) [PMID 25609649]; KPNA2 (BioGRID) [PMID 36964488]; LASP1 (BioGRID) [PMID 36964488]; LCN1 (BioGRID) [PMID 36964488]; LCOR (BioGRID) [PMID 36964488]; LGALS7 (BioGRID) [PMID 36964488]; LGALS7B (BioGRID) [PMID 36964488]; LMNA (BioGRID) [PMID 36964488]; LRPPRC (BioGRID) [PMID 17050673]; LRRFIP1 (BioGRID) [PMID 36964488]; LUZP1 (BioGRID) [PMID 36964488]; LYAR (BioGRID) [PMID 36964488]; LYZ (BioGRID) [PMID 36964488]; MAPT (BioGRID) [PMID 36964488]; MDM2 (BioGRID) [PMID 19321440, 27412556]; MORF4L2 (IntAct/BioGRID) [PMID 25609649]; MST1 (BioGRID) [PMID 18786403]; MYH10 (BioGRID) [PMID 36964488]; MYH9 (BioGRID) [PMID 31754475]; MYL1 (BioGRID) [PMID 36964488]; MYL6B (BioGRID) [PMID 36964488]; NAA10 (BioGRID) [PMID 36964488].
FOXO1 interacts with NACA (BioGRID) [PMID 36964488]; NCL (IntAct/BioGRID) [PMID 30021884]; NCOA1 (BioGRID) [PMID 10973497]; NEDD4L (BioGRID) [PMID 31844113]; NEFL (BioGRID) [PMID 36964488]; NHP2 (BioGRID) [PMID 36964488]; NLK (BioGRID) [PMID 20874444]; NONO (BioGRID) [PMID 36964488]; NPM1 (BioGRID) [PMID 11353774]; NTPCR (BioGRID) [PMID 24981860]; NUDC (BioGRID) [PMID 36964488]; NUFIP2 (BioGRID) [PMID 36964488]; NUMA1 (BioGRID) [PMID 36964488]; ODF2 (BioGRID) [PMID 36964488]; ORM2 (BioGRID) [PMID 36964488]; PABPC1 (BioGRID) [PMID 36964488]; PAK1 (HPRD) [PMID 10358014]; PAK2 (BioGRID) [PMID 36964488]; PARP1 (BioGRID) [PMID 19281796]; PAX3 (IntAct/BioGRID) [PMID 24981860]; PCBP2 (BioGRID) [PMID 36964488]; PDAP1 (BioGRID) [PMID 36964488]; PDE8B (BioGRID) [PMID 36964488]; PFDN2 (BioGRID) [PMID 36964488]; PFDN5 (BioGRID) [PMID 36964488].
FOXO1 interacts with PIGR (BioGRID) [PMID 36964488]; PIK3R3 (BioGRID) [PMID 25814554]; PITX1 (BioGRID) [PMID 24065703]; PLIN3 (BioGRID) [PMID 36964488]; PML (BioGRID) [PMID 11353774, 16154098]; POLR1G (BioGRID) [PMID 36964488]; POLR2H (BioGRID) [PMID 36964488]; PPARG (HPRD) [PMID 12966085]; PPIA (BioGRID) [PMID 36964488]; PPIB (BioGRID) [PMID 36964488]; PPIG (BioGRID) [PMID 36964488]; PPP2R5A (BioGRID) [PMID 36964488]; PRDX1 (BioGRID) [PMID 36964488]; PRDX4 (BioGRID) [PMID 36964488]; PRDX6 (BioGRID) [PMID 36964488]; PRKACA (BioGRID) [PMID 21177856]; PRSS3 (BioGRID) [PMID 36964488]; PSMD10 (BioGRID) [PMID 36964488]; PVR (BioGRID) [PMID 36964488]; RAB6B (BioGRID) [PMID 36964488]; RACK1 (BioGRID) [PMID 36964488]; RAN (BioGRID) [PMID 36964488]; RARA (BioGRID/HPRD) [PMID 11353774]; RB1 (IntAct/BioGRID) [PMID 25609649]; RB1CC1 (BioGRID) [PMID 36964488].
FOXO1 interacts with RBBP6 (BioGRID) [PMID 36964488]; RBM14 (BioGRID) [PMID 36964488]; RECQL (IntAct/BioGRID) [PMID 25609649]; RHOC (BioGRID) [PMID 36964488]; RPL17 (BioGRID) [PMID 36964488]; RPL18 (BioGRID) [PMID 36964488]; RPL23A (BioGRID) [PMID 36964488]; RPL29 (BioGRID) [PMID 36964488]; RPL31 (BioGRID) [PMID 36964488]; RPL32 (BioGRID) [PMID 36964488]; RPL36A (BioGRID) [PMID 36964488]; RPL4 (BioGRID) [PMID 36964488]; RPL6 (BioGRID) [PMID 36964488]; RPS12 (BioGRID) [PMID 36964488]; RPS15A (BioGRID) [PMID 36964488]; RPS23 (BioGRID) [PMID 36964488]; RPS4Y1 (BioGRID) [PMID 36964488]; RPS7 (BioGRID) [PMID 36964488]; RRP1B (BioGRID) [PMID 36964488]; S100A14 (BioGRID) [PMID 36964488]; S100A7 (BioGRID) [PMID 36964488]; S100A9 (BioGRID) [PMID 36964488]; SAA1 (BioGRID) [PMID 36964488]; SAFB (BioGRID) [PMID 36964488]; SAMD4B (BioGRID) [PMID 29395067].
FOXO1 interacts with SATB1 (IntAct/BioGRID) [PMID 25609649]; SATB2 (IntAct/BioGRID) [PMID 25609649]; SCAF1 (BioGRID) [PMID 36964488]; SERBP1 (BioGRID) [PMID 36964488]; SERPINA1 (BioGRID) [PMID 36964488]; SERPINB3 (BioGRID) [PMID 36964488]; SET (IntAct/BioGRID) [PMID 24983498, 27626385]; SETD7 (IntAct/BioGRID) [PMID 25609649]; SF3B1 (BioGRID) [PMID 36964488]; SF3B3 (BioGRID) [PMID 36964488]; SFN (IntAct/BioGRID) [PMID 28205554, 36931259]; SFXN3 (BioGRID) [PMID 36964488]; SHROOM3 (BioGRID) [PMID 36964488]; SIRT1 (BIND/IntAct/DIP/BioGRID/HPRD) [PMID 15220471, 15692560, 16154098, 18235501, 22013015]; SIRT2 (BioGRID) [PMID 15220471, 20543840, 24419059]; SIRT7 (BioGRID) [PMID 28655758]; SKP2 (BioGRID) [PMID 15668399, 19686743, 28802579, 30535125]; SLAIN2 (BioGRID) [PMID 36964488]; SLC19A3 (BioGRID) [PMID 36964488]; SLC25A5 (BioGRID) [PMID 36964488]; SLC4A7 (BioGRID) [PMID 36964488]; SMAD3 (BIND/BioGRID/HPRD) [PMID 15084259]; SMAD4 (BIND/IntAct/BioGRID/HPRD) [PMID 15084259]; SMARCA4 (IntAct/BioGRID) [PMID 25609649]; SMR3B (BioGRID) [PMID 36964488].
FOXO1 interacts with SNRPG (BioGRID) [PMID 36964488]; SNX17 (IntAct/BioGRID) [PMID 25609649]; SPTBN1 (BioGRID) [PMID 36964488]; SQSTM1 (BioGRID) [PMID 36964488]; SRC (HPRD) [PMID 10973497]; SRP72 (BioGRID) [PMID 36964488]; SRSF11 (BioGRID) [PMID 36964488]; SSR4 (BioGRID) [PMID 36964488]; STIP1 (BioGRID) [PMID 36964488]; STK4 (IntAct/DIP) [PMID 18786403]; STMN1 (BioGRID) [PMID 36964488]; STUB1 (BioGRID) [PMID 19483080]; SUMO4 (BioGRID) [PMID 36964488]; SYNM (BioGRID) [PMID 36964488]; SYNPO2 (BioGRID) [PMID 36964488]; TAF15 (BioGRID) [PMID 36964488]; TAGLN2 (BioGRID) [PMID 36964488]; TASOR2 (BioGRID) [PMID 36964488]; TCOF1 (BioGRID) [PMID 36964488]; TF (BioGRID) [PMID 36964488]; TFEB (BioGRID) [PMID 36964488]; THRB (HPRD) [PMID 11353774]; TLN1 (BioGRID) [PMID 36964488]; TMEM263 (BioGRID) [PMID 36964488]; TMOD3 (BioGRID) [PMID 36964488].
FOXO1 interacts with TNS2 (BioGRID) [PMID 25814554]; TOP1 (BioGRID) [PMID 36964488]; TPI1 (BioGRID) [PMID 36964488]; TPM1 (BioGRID) [PMID 36964488]; TPM3 (BioGRID) [PMID 36964488]; TPM4 (BioGRID) [PMID 36964488]; TRA2B (BioGRID) [PMID 36964488]; TRAF3 (BioGRID) [PMID 33187908]; TRIM47 (BioGRID) [PMID 33408486]; TRIM71 (BioGRID) [PMID 36964488]; TSC2 (BioGRID) [PMID 17077083]; TTN (BioGRID) [PMID 36964488]; TTR (BioGRID) [PMID 36964488]; TUBA1C (BioGRID) [PMID 36964488]; TUBB2A (BioGRID) [PMID 36964488]; TUBB4A (BioGRID) [PMID 36964488]; TXN (BioGRID) [PMID 36964488]; UBAP2L (BioGRID) [PMID 36964488]; USO1 (BioGRID) [PMID 36964488]; VBP1 (BioGRID) [PMID 36964488]; VCL (BioGRID) [PMID 34079125]; VDAC2 (BioGRID) [PMID 36964488]; VIRMA (BioGRID) [PMID 29507755]; WASHC2A (BioGRID) [PMID 36964488]; XIRP2 (BioGRID) [PMID 36964488].
FOXO1 interacts with XPO1 (BioGRID) [PMID 26673895]; XRCC5 (BioGRID) [PMID 36964488]; YAP1 (BioGRID) [PMID 36964488]; YTHDF3 (BioGRID) [PMID 36964488]; YWHAB (IntAct/BioGRID) [PMID 16919273, 28514442, 33961781, 35271311, 36931259]; YWHAE (IntAct/BioGRID) [PMID 35271311, 36931259, 36964488]; YWHAG (IntAct/BioGRID/HPRD) [PMID 11237865, 28205554, 28514442, 33961781, 35271311, 36931259]; YWHAH (IntAct/BioGRID) [PMID 28514442, 33961781, 35271311, 36931259]; YWHAQ (IntAct/BioGRID) [PMID 24419059, 28514442, 33961781, 36931259]; YWHAZ (IntAct/BioGRID/HPRD) [PMID 11237865, 28205554, 28514442, 33961781, 35271311, 36931259]; ZBTB40 (BioGRID) [PMID 36964488]; ZG16B (BioGRID) [PMID 36964488]; ZYX (BioGRID) [PMID 36964488].
FOXO1 is in a complex with AKT1 (CORUM) [PMID 18388859]; APP (CORUM) [PMID 24832605]; ESR1 (CORUM) [PMID 11353774]; FHL2 (CORUM) [PMID 15692560]; SIRT1 (CORUM) [PMID 15692560]; SMAD3 (CORUM) [PMID 15084259]; SMAD4 (CORUM) [PMID 15084259]; WDFY2 (CORUM) [PMID 18388859].